negative regulation of follicle-stimulating hormone secretion
Macaca mulatta, Gene Ontology annotations

Any process that stops, prevents, or reduces the frequency, rate or extent of the regulated release of follicle-stimulating hormone.

Identifier: GO:0046882
Synonyms: down regulation of follicle-stimulating hormone secretion; down-regulation of follicle-stimulating hormone secretion; downregulation of follicle-stimulating hormone secretion; negative regulation of follicle stimulating hormone secretion
Parent terms: is a negative regulation of gonadotropin secretion; is a regulation of follicle-stimulating hormone secretion
Regulates: negatively regulates follicle-stimulating hormone secretion
Aspect: biological process
Evidence codes: IEA electronic annotation

Genes annotated directly (1):
- INHBB (inhibin subunit beta B): involved in, IEA
